Tonsillitis
Homo sapiens, DisGeNET, all sources

UMLS: C0040425
Class: Disease or Syndrome

Score below 0.1, mostly text-mined (48):
- GAST (gastrin)
- GALNS (galactosamine (N-acetyl)-6-sulfatase)
- PAGR1 (PAXIP1 associated glutamate rich protein 1)
- DEFB1 (defensin beta 1)
- IFNG (interferon gamma)
- IL1B (interleukin 1 beta)
- MBL2 (mannose binding lectin 2)
- VDR (vitamin D receptor)
- MBL3P (mannose-binding lectin family member 3, pseudogene)
- BCL2 (BCL2 apoptosis regulator)
- CCNB1 (cyclin B1)
- CDKN2A (cyclin dependent kinase inhibitor 2A)
- EGFR (epidermal growth factor receptor)
- FANCD2 (FA complementation group D2)
- FCN2 (ficolin 2)
- GEM (GTP binding protein overexpressed in skeletal muscle)
- GPX1 (glutathione peroxidase 1)
- HIF1A (hypoxia inducible factor 1 subunit alpha)
- HLA-B (major histocompatibility complex, class I, B)
- HLA-C (major histocompatibility complex, class I, C)
- IGHG3 (immunoglobulin heavy constant gamma 3 (G3m marker))
- IL6 (interleukin 6)
- CXCL8 (C-X-C motif chemokine ligand 8)
- IL10 (interleukin 10)
- KIR2DS1 (killer cell immunoglobulin like receptor, two Ig domains and short cytoplasmic tail 1)
- KIR3DL1 (killer cell immunoglobulin like receptor, three Ig domains and long cytoplasmic tail 1)
- KIR3DL2 (killer cell immunoglobulin like receptor, three Ig domains and long cytoplasmic tail 2)
- LTA (lymphotoxin alpha)
- LTF (lactotransferrin)
- MTHFR (methylenetetrahydrofolate reductase)
- PRCP (prolylcarboxypeptidase)
- RNASE2 (ribonuclease A family member 2)
- RXRB (retinoid X receptor beta)
- S100A7 (S100 calcium binding protein A7)
- CCL20 (C-C motif chemokine ligand 20)
- CCL24 (C-C motif chemokine ligand 24)
- SKP1 (S-phase kinase associated protein 1)
- SOD2 (superoxide dismutase 2)
- TRBV20OR9-2 (T cell receptor beta variable 20/OR9-2 (non-functional))
- TLR4 (toll like receptor 4)
- TNFSF13 (TNF superfamily member 13)
- PDLIM7 (PDZ and LIM domain 7)
- ANP32B (acidic nuclear phosphoprotein 32 family member B)
- CCL27 (C-C motif chemokine ligand 27)
- PART1 (prostate androgen-regulated transcript 1)
- TLR9 (toll like receptor 9)
- AICDA (activation induced cytidine deaminase)
- FDCSP (follicular dendritic cell secreted protein)
